thiosulfate transport
Danio rerio, Gene Ontology annotations

The directed movement of thiosulfate into, out of or within a cell, or between cells, by means of some agent such as a transporter or pore.

Identifier: GO:0015709
Synonyms: thiosulphate transport
Parent terms: is a inorganic anion transport; is a sulfur compound transport
Aspect: biological process
Evidence codes: IBA biological aspect of ancestor

Genes annotated directly (1):
- slc25a10a (solute carrier family 25 member 10a): involved in, IBA
